# TG(20:3(5Z,8Z,11Z)/22:0/20:4(8Z,11Z,14Z,17Z))

Organism: Homo sapiens
Source: Harmonizome dataset HMDB Metabolites of Enzymes
Set type: metabolite
Association: protein-metabolite associations by manual literature curation
Measurement: association by literature curation

Genes (34):
APOA1, APOA4, APOA5, APOB, APOC3, APOE, CD36, CEL, CES1, CETP, CPT1A, CPT1B, CPT2, DGAT1, DGAT2, LIPA, LIPC, LIPE, LIPF, LIPG, LPL, MGLL, MOGAT1, MOGAT2, MOGAT3,
MTTP, P4HB, PLB1, PNLIP, PNLIPRP1, PNLIPRP2, PNPLA3, PNPLA4, SLC27A1

Link: http://www.hmdb.ca/metabolites/HMDB50972
